Gene set: lansoprazole BOSS
Species: Homo sapiens
Database: Enrichr library DSigDB
Set type: genes related to a drug: targets, kinase assay hits, perturbation signatures and literature links
Resource: http://tanlab.ucdenver.edu/DSigDB/DSigDBv1.0/

Genes (29):
CD4, RGS4, EHMT2, PPARG, AHR, MCL1, RAB9A, TDP1, PHOSPHO1, HLP, MAPT, PRMT1, NPC1, PAGR1, KDM4E, ATP4A, CYP2D6, PLK1, CYP1A2, CYGB, CYP2C8, CYP3A4, GFER, VDR, NFE2L2,
MPO, BAZ2B, ALOX15, CYP2C19
